Organism: Homo sapiens
Source: Harmonizome dataset DISEASES Text-mining Gene-Disease Association Evidence Scores
Set type: disease
Association: gene-disease associations from automated text-mining of biomedical literature
Measurement: association by text-mining

Genes (31):
RAG1 RAG2 DCLRE1C MEIG1 RRAGD EFNA5 IL2RG AIRE IL7R FOXP3 KPNA1 IL17RA LIG4 DOCK8 CARD9 TNFSF13B IL10RA LTBR CD4 TARP CHD7 IFNGR1 TCHH SDF4 AICDA
MMUT PNP CD40LG XBP1 CD6 CYP1A2

Set: omenn syndrome
A combined T cell and B cell immunodeficiency that is an autosomal recessive immunodeficiency associated with mutations in the recombination activating genes (RAG1 and RAG2), affecting circulating levels of both B-cells and T-cells. (Human Disease Ontology, DOID_0060010)
